mmu-miR-5624-5p
Mus musculus, DIANA-TarBase v9

Targets supported by HITS-CLIP (1):
- Gsn (gelsolin)
